Organism: Mus musculus
Source: Enrichr library ChEA 2022
Set type: target genes near binding peaks of a transcription factor in ChIP experiments
Resource: https://maayanlab.cloud/chea3/

Genes (1081):
Gas2l1, Ppif, Krtcap3, Gpr157, Socs5, Lyrm7, Slc30a2, Rtn3, Sugt1, Tspan12, Afg3l2, Pofut2, Tcp11, Pja2, Eef1a2, Hivep3, Rev3l, Ube2g1, Rad51, Myrip, Flad1, Aldh1a3, Rap1gap, Pura, Ntng2,
Sfmbt2, Rab23, St3gal5, Hsf1, Trit1, Rcor3, Mrps2, Amph, Utf1, Ubr2, Ndufv2, Nxph3, Ak3, Dnajc15, Mtch1, Psap, Coq10a, Dnajc5, Hrk, Rcc1, Dld, Sdha, Rnf44, Elavl1, Blvra, Aspa,
Ddah2, Atp8b1, Ldlrap1, Mapk8ip3, Htr3b, Flt3, Kif23, Gas6, Tmem38b, Lefty2, Khsrp, Smurf1, Sdc3, Mllt1, Slc36a1, Synj2bp, Cic, Chchd3, Camta1, Rab34, Pax1, Tfpi, Atad3a, Mrpl44, Enoph1,
Ctnnd2, Spsb4, Tiparp, Inppl1, Cnn2, Abat, Spred2, Masp2, Scamp1, Tatdn2, Glrx5, Agpat2, Mrps5, Crabp1, Pdss1, Prx, Uckl1, Gpr12, Ndufab1, Cend1, Cbx3, Kif5c, Itm2b, Rmnd1, Brsk2,
Mcee, Spa17, Slc16a1, Etfa, Mrps25, Alkbh2, Kpnb1, Ube2r2, Nuak2, Fgf18, Atpaf1, Nck1, Mme, Klhdc2, Phldb2, Uqcrh, Gnai1, Calm2, Lrp10, Grin2d, C1qbp, Krt80, Irx2, Ranbp1, Kcnq3,
Cpn1, Sucla2, Ecel1, Sos1, Atp1b1, Nudt12, Prr3, Cyb5b, Rad54l, Nf2, Tfam, Dlst, Chpt1, Dffa, Kif18a, Ldlrad2, Mdh2, Nhej1, Pus1, Uap1l1, Plau, Cmtm4, Map4k2, Nipsnap1, Ptpn9,
Cidea, Hddc3, Itgb3, Trim62, Adsl, Raver2, Usp19, Zfp1, Golga4, Mmp15, Ctnna1, Cacna2d2, Txn2, Hmgcll1, Card10, Oxa1l, Aggf1, Cd320, Smpdl3b, Ndufb5, Vcl, Coq5, Prom2, Atp2a2, Usp6nl,
Aplp2, Cox7a2l, Wwtr1, Mbnl1, Shank3, Ung, Chkb, Fhod3, Wwc1, Sh3glb2, Ddr1, Sall4, Atp11b, Wnt10a, Anln, Etfb, Pcyt2, Stard5, Cds1, Hes3, Pmm1, Zdhhc7, Galt, Tob1, Timm10,
Txndc11, Glp1r, Dazap2, Thap1, Atad1, Epn1, Mier1, Ccpg1, Epm2aip1, Zbtb7c, Exoc6, Me3, Slc25a15, Gmps, B3gnt2, Hdac11, Atp6v1c1, Zranb2, Blcap, Uroc1, Onecut1, Ndufc1, Pnpla8, Syngr1, Cox5a,
Pcsk7, Cnnm3, Gpc1, Agl, Odc1, Eif2b4, Elavl2, Polg, Atp7b, Grm4, Snta1, Cdkn1c, Casp3, Ckap4, Btbd6, Jmjd4, Tmem11, Wbp4, Cpne5, Kcng3, St8sia1, Cabp7, Atxn1, Smg5, Arih1,
Dlx3, Specc1, Rpp25, Crhbp, Rab33b, Timp4, Nub1, Rab6b, Diras1, Sipa1, Rcsd1, Gtpbp6, Pdcd10, Rasl11a, Tspan32, Hmgn3, Pigyl, Ogdhl, Acvr2a, Grpel1, Acyp2, Usp16, Ptcd2, Sumo3, Brd2,
Atcay, Sdhd, Rbpms2, Tex264, Grin2c, Cdca5, Foxred1, Tnni1, Gapvd1, Cdh3, Alas1, Mapk9, Leng8, Xylb, Ciapin1, Zdhhc5, Atg10, Sdhc, B4galt5, Klhl9, Hpdl, Pde3a, Asph, Adar, Rsbn1,
Ywhag, Ddt, Nags, Hic1, Armc8, Foxh1, Insm2, Zfp90, Fut9, Pdhb, Zdhhc22, Edil3, Pdxk, Rassf5, Msx2, Ube2i, Abcb10, Coq9, Uaca, Manba, Otx1, Rrm1, Wdr72, Mdh1, Tbl3,
Npr3, Klhl23, Efna4, Depdc5, Cox4i1, Ankrd40, Cltc, Mageb3, Ap1b1, Cfl1, Atp8b3, Klhdc7a, Dnm1l, Slc23a2, Cdkl2, Olfm1, Idh3a, Idh1, Gipc2, Ncoa2, Ptgfrn, Churc1, Nlgn2, Mta3, Fastk,
Hsd17b4, Sh2d4b, Cbfa2t2, Fa2h, Faah, Tubb3, Bcl3, Itsn1, Aars2, Rab3a, Lgi3, Ywhab, Ppp2r2d, Mrpl15, Sulf1, Nnt, Nt5m, Idh3b, Baz2a, Slc25a12, Slc25a46, Mrpl4, Ankrd28, Pitpna, Hapln4, Pdcl2,
Sphk2, Trip13, Ganc, Ccdc87, Lynx1, Ttc19, Syn2, Aspm, Gna12, Gng5, Kctd7, Igsf9b, Lhx2, Pafah1b2, Aga, Golt1a, Cct4, Hoxa11, Mocos, Eno2, Glrx, Rttn, St6galnac1, Sox13, Sh3bp5l,
Fbxo43, Mrpl20, Ndufs5, Trpm4, Enpp3, Fzd8, Sh3gl2, Ppp2r5a, Fbxo21, Lif, Cox7a1, Rhbdl3, Aldoa, Ndrg3, Plekha1, Hdhd2, Pstpip1, Arl10, Ptpn3, Timm44, Tmie, Hs3st6, Dhrs7b, Pthlh, Aco1,
Vdac1, Stard3nl, Pgam1, Chd1l, Atrnl1, Chst8, Nln, Tnni3, Nrsn2, Cep68, Nudt1, Hoxb1, Fbxl22, Trpv4, Abhd2, Lbx1, Thbs2, Abcb8, Fbxo34, Vegfb, Fabp3, Ap3b2, Lamc2, Tpi1, Ndrg4,
Ankrd16, Gas2, Emilin3, Trim27, Slc27a3, Slc25a19, Trim6, Xpr1, Srf, Lgr5, Tube1, Gli1, Hemk2, Ndufa5, Crat, Mtmr7, Lrrc34, Ccnjl, Ube2f, Endog, Rnf146, Tmem41a, Dmtn, Asphd2, Bcam,
Sycp1, Gaa, Dgat1, Midn, Rnf34, Zmynd11, Fcho1, Hibadh, Safb2, Mrpl34, Gdf15, Arl8b, Hcfc2, Syt13, Lmbrd1, Lrrc2, Ndufa12, Thbs1, Atg4d, Plxdc1, Uqcrb, Upp1, Gpx4, Birc3, Pcolce,
Nmd3, Mat2b, Dhx35, Slc3a2, Eif4e3, Kif16b, Cc2d1a, Ndufb10, Lin7b, Wtap, Timm17a, Dnaja2, Ap4s1, Vash1, Cyb5r1, Lrrc47, Eif4e, Kctd8, Uqcrfs1, Ndufs4, Ndufs1, Anxa5, Dbn1, Oaf, Wipi1,
Pard3, Lysmd3, Ccdc85a, Dcun1d2, Prdx3, Slc22a7, Camk2n1, Oxnad1, Bicd2, Rgs7bp, Ndrg2, Usp21, Slc31a1, Gpr162, Habp4, Ecsit, Chd4, Mapkapk2, Cckbr, Cox10, Apbb1, Jakmip1, Cox7a2, Pigw, Csf2ra,
Hcn3, Tm6sf1, Mllt6, Pcmtd1, Mrps28, Mrps35, Rhd, Popdc1, Smpdl3a, Ogdh, Rps15, Kpna1, Sirpa, Notch4, Mfn1, Prmt1, Rspo1, Id3, Retsat, Lpin1, Cpt1a, Tmem106b, Crmp1, Nefl, Il17rd, Kdg4,
Aass, Ccdc68, Myh9, Mrpl12, Elovl7, Nherf2, Mkx, Acss2, Swap70, Uck2, Epas1, Mmaa, Omp, Dnajc11, Dlat, Tmem70, Scn5a, Maea, Rnf24, Glb1, Bcr, Mfn2, Mrpl40, Auh, Prdx6,
Cox11, Hcfc1r1, Uqcrc2, Thap4, Sh3bp1, Map3k1, Cbx7, Rhot2, Fahd1, Ly6g5c, Paqr7, Epb41l4a, Crtap, Nphs1, Aldh1l1, Qrsl1, Plekhb2, Gfm1, Dnajc2, Srgap1, Dusp2, Cox6a1, Cish, Wdsub1, Pygm,
Azi2, Gzf1, Htr1a, Parvb, Oxct1, Ckb, Kcnk1, Zfp28, Rfx1, Susd2, Csnk1d, Ddi2, Apof, Apoc1, Akap1, Mrps30, Golga5, Mcfd2, Rab14, Mybph, Dennd3, Aig1, Atp2b3, Comt, Hsdl2,
Mib2, Sgta, Cobll1, Atp1a3, Lrrc7, Dsn1, Galc, Lrpprc, Ropn1l, Aqp3, Thoc7, Csrp2, Whrn, Zbtb4, Setd1b, Ndufa3, Fbxo22, Ccnb2, Sec31b, Bax, Dedd, Rdh13, Mgat4b, Actr6, Abcb6,
Wdr18, Alkbh4, Dlx4, Rnf4, Pnkd, Wbp11, Dkk1, Prkaa2, Jagn1, Anxa6, Slc45a3, Plekhg1, Slc16a14, Cox5b, Nlgn3, Setx, Col18a1, Fxn, Ggnbp2, Ctsb, Rabac1, Slc29a1, Iws1, Lmo2, Tpcn1,
Bcl7a, Eif4a2, Wwox, Higd1a, Ube2w, Ahr, Samm50, Tmem143, Ubl7, Gmcl1, Cyc1, Myo5c, Shroom3, Tpd52l2, Tesc, Dhx15, Hrh2, Gng13, Ppa2, Fundc2, Abr, Nudt19, Magi1, Bri3bp, Sema6c, Nrip3,
Ndufs2, Slc6a17, Klhdc8a, Gabrd, Afap1l2, Parp16, Armc1, C1ql4, Rab35, Actr3b, Rhobtb3, Adora1, Pigf, Ndufb8, Tmco4, Acat1, Bola3, Dennd2c, Ccdc93, Ccdc106, Mgrn1, Lst1, Ltbp1, Stt3b, Phyhd1,
Ankrd13a, Slc25a36, Tomm40, Iqgap3, Ctsz, Prdx1, Tmem14c, Ywhah, Ntan1, Spin1, Ttf2, Bmp2k, Bnip1, Fscn2, Gdi2, Epb41l3, Eps15l1, Rac2, Abcb9, Foxr1, Phlda3, Yif1b, Suclg1, Ap1m2, Ndufs3,
Aaas, Mtg1, Rad23b, Agps, Snx3, Akt1, Shmt1, Ndufa6, Ephx2, Kynu, Nap1l4, Rragd, Timm9, Ccdc32, Rchy1, Btbd1, Lamc3, Pgm2, Dhrs7, Coq7, Ipo11, Faf1, Haghl, Dact2, Actn3,
Mrps33, Hacl2, Paics, Sipa1l1, Stmn1, Cyp2u1, Cox7c, Ttc16, Pptc7, Rgs7, Mafg, Letm1, Matn1, Rab28, Crk, Nr4a3, Spg7, Kcnab3, Immt, Mansc1, Tlcd1, Strbp, Rab4a, Tbx2, Chd5,
Zfp3, Slc25a3, Adck1, Atp2b1, Srxn1, Sirt3, Mpv17l, Pde11a, Cul7, St14, Nt5c, Kcnc2, Kif3b, Plxna4, Cyp46a1, Map2k5, Cpe, Cdc37l1, Mesp1, E2f2, Nsun4, Ankmy2, Evx1, Icam4, Eif4e2,
Cd38, Rnf139, Ndufs6, Hoxa5, Cxcl11, Tnrc6c, Usp43, Vdac3, Mutyh, Sod2, Pigx, Nefh, Rnf128, Ndst2, Chchd4, Rusc2, Eef2k, Pkp4, Golph3, Lrrc20, Trim25, Comtd1, Fn3k, Trip6, Zdhhc1,
Fsd1l, Nlrx1, Srrm2, Mink1, Snai1, Slc2a8, Rasgrp1, Rnf14, Cxcl12, Gls, Fbxo44, Snx21, Cox8a, Ndufb9, Fbxo41, Cox6c, Lgals3, Prom1, Mc3r, C1qa, Sncb, Kcns2, Slc16a10, Fkbp3, Pgam2,
Mkks, Scn1b, Basp1, Nup133, Lrrc9, Spats1, Ndufa2, Ralgps1, Plscr2, Ttc9b, Osbpl11, Tex22, Syngr3, Matk, Plaa, Smarcb1, Lnpep, Zbtb43, Cds2, St6gal1, Gca, Apobec2, Cdan1, Eomes, Smap1,
Tesk1, Clip2, Slc25a10, Mael, Fscn1, Nudt8, Cdv3, Grsf1, Pmf1, Mapk8ip2, Des, Acadl, Rdh14, Pex12, Rhobtb2, Trim35, Mrpl47, Calm3, Ak2, Fut8, Mbd2, Rbck1, Klhl24, Fxyd2, Eef2,
Rfxap, Poldip2, Sycp3, Chchd7, Pon3, Asah1, Slc25a13, Tbc1d4, Ube3b, Abi3, Hspbap1, Paqr9, Mrpl36, Snrpn, Cpne7, Egfr, Eif5, Ndufs8, Phactr1, Snx9, Rasa4, Uqcrq, H6pd, Uqcrc1, Hspd1,
Slc25a11, Podxl, Ppm1k, Nmnat3, Tbc1d22a, Reep3, Ucp2, Mapt, Bub1b, Mt3, Mmp24, Casz1, Enpp4, Ubqln1, Dct, Acads, Slc27a4, Ndufa9, Mgst3, Ndufb2, Nfs1, Dpys, Pim1, Cnih4, Ncoa1,
Pla2g12a, Gnb5, Dbi, Pdgfc, Tcerg1, Ctsa, Ube2m, Nr0b2, Ostm1, Mtus1, Dgke, Lyrm4, Lrrfip1, Speg, Tpst2, Msi1, Abhd11, Ipo7, Fmnl1, Ube3c, Aldh5a1, A4galt, Ankrd13d, Ndufv1, Cx3cl1,
Dennd4c, Actn2, Rac3, Opn3, Crip2, Ankmy1, Hsf2, Cdkl5, Mnd1, Wwp1, Ninj1, Foxo6, Cpz, Sfxn5, Clybl, Alox12, Tff3, B4galt1, Slbp, Ncapd2, Ptges2, Canx, Eya3, Erf, Nfe2l2,
Ehd1, Sult4a1, Slc4a8, Gpbp1l1, Pde8b, Tle6, Neurl2, Cbfb, Cd79b, Seh1l, Cadm2, Lrp5, Gypc, Lonp2, Nsd1, Cdx1, Vamp2, Polrmt, Fzd5, Bcan, Abtb2, Stim1, Adora2a, Parp12, Mtx2,
Mbd3, Arl5a

Gene set: ESRRB 18555785 ChIP-Seq MESCs Mouse
Study: PMID:18555785
